ALKBH3 (Homo sapiens): relations recorded in curated interaction databases

ALKBH3 interacts with AK8 (IntAct/BioGRID) [PMID 25416956]; ASCC1 (IntAct/BioGRID) [PMID 26186194, 28514442, 33961781]; ASCC2 (IntAct/BioGRID) [PMID 26186194, 28514442, 33961781]; ASCC3 (IntAct/BioGRID) [PMID 25944111, 26186194, 28514442, 33961781]; BCLAF1 (BioGRID) [PMID 25944111]; CASP6 (IntAct) [PMID 32814053]; CCT2 (BioGRID) [PMID 25944111]; CCT4 (BioGRID) [PMID 25944111]; CCT5 (BioGRID) [PMID 25944111]; CCT6A (BioGRID) [PMID 25944111]; CCT8 (BioGRID) [PMID 25944111]; CLNS1A (BioGRID) [PMID 25944111]; DHX15 (BioGRID) [PMID 25944111]; EEF1A1 (BioGRID) [PMID 25944111]; FBXO7 (BioGRID) [PMID 27503909]; FLNA (BioGRID) [PMID 25944111]; GLRX3 (IntAct/BioGRID) [PMID 25416956]; GOLGA2 (IntAct/BioGRID) [PMID 25416956, 29892012, 31515488]; GSK3A (IntAct/BioGRID) [PMID 30824926]; HNRNPH1 (BioGRID) [PMID 25944111]; HSPA1A (BioGRID) [PMID 33961781]; HSPA1B (BioGRID) [PMID 33961781]; HSPA2 (BioGRID) [PMID 25944111]; HSPA5 (BioGRID) [PMID 25944111]; HSPA7 (BioGRID) [PMID 33961781].
ALKBH3 interacts with HSPA8 (BioGRID) [PMID 25944111]; HSPA9 (BioGRID) [PMID 25944111]; IKZF1 (IntAct/BioGRID) [PMID 25416956, 29892012, 31515488]; INPPL1 (IntAct/BioGRID) [PMID 26186194, 28514442, 33961781]; LAMP2 (IntAct) [PMID 32814053]; LNX1 (IntAct/BioGRID) [PMID 25416956]; LTBP1 (BioGRID) [PMID 25944111]; MAP1B (BioGRID) [PMID 25944111]; MATR3 (BioGRID) [PMID 25944111]; MGA (BioGRID) [PMID 25944111]; NEU2 (IntAct/BioGRID) [PMID 26186194, 28514442, 33961781]; OTUD4 (BioGRID) [PMID 25944111]; PPP4R3A (IntAct/BioGRID) [PMID 26186194, 28514442, 33961781]; PRMT5 (BioGRID) [PMID 25944111]; PRPF40A (IntAct) [PMID 32814053]; RAN (IntAct) [PMID 32814053]; RIF1 (BioGRID) [PMID 25944111]; SF3B2 (BioGRID) [PMID 25944111]; SH3GLB1 (IntAct) [PMID 32814053]; SRPK1 (IntAct/BioGRID) [PMID 23602568]; SRPK2 (IntAct/BioGRID) [PMID 23602568]; TAB1 (BioGRID) [PMID 25944111]; TCP1 (BioGRID) [PMID 25944111]; THRAP3 (BioGRID) [PMID 25944111]; TRIM55 (BioGRID) [PMID 31391242].
ALKBH3 interacts with TRIM63 (BioGRID) [PMID 31391242]; TRIP4 (IntAct/BioGRID) [PMID 26186194, 28514442, 33961781]; TUBA1A (BioGRID) [PMID 25944111]; TUBB (BioGRID) [PMID 25944111]; TUBB2A (BioGRID) [PMID 25944111]; TUBB3 (BioGRID) [PMID 25944111]; TUBB4A (BioGRID) [PMID 25944111]; USP7 (BioGRID) [PMID 25944111]; USP9X (BioGRID) [PMID 25944111]; ZDHHC17 (IntAct/BioGRID) [PMID 24705354].